GO term: endocytosis
Species: Drosophila melanogaster
Database: Gene Ontology annotations
Description: A cellular process in which cells take up external materials or membrane constituents by the invagination of a part of the plasma membrane to form a new membrane-bounded vesicle.
Identifier: GO:0006897
Synonyms: endocytic import into cell; vesicle endocytosis
Parent terms: is a import into cell
Child terms with annotated genes: receptor-mediated endocytosis (46); pinocytosis (2); phagocytosis (58); ubiquitin-dependent endocytosis (2); presynaptic endocytosis (33)
Aspect: biological process
Evidence codes: IBA biological aspect of ancestor; IDA direct assay; IEA electronic annotation; IEP expression pattern; IGI genetic interaction; IMP mutant phenotype; ISS sequence or structural similarity; TAS traceable author statement

Genes annotated directly (51):
- aop (anterior open): involved in, IMP PMID:16014514
- AP-2alpha (Adaptor Protein complex 2, alpha subunit): involved in, IMP PMID:20226669
- AP-2mu (Adaptor Protein complex 2, mu subunit): involved in, IMP PMID:20226669
- AP-2sigma (Adaptor Protein complex 2, sigma subunit): involved in, IMP PMID:20226669
- Arf1 (ADP ribosylation factor 1): involved in, IMP PMID:24707047
- Arr1 (Arrestin 1): involved in, IMP PMID:16213818
- asrij (asrij): involved in, IMP PMID:22110713; IMP PMID:24707047
- Atg6 (Autophagy-related 6): involved in, IMP PMID:23406899
- car (carnation): involved in, IMP PMID:19000840
- CG18659 (uncharacterized protein): involved in, ISS; IBA
- CG41099 (uncharacterized protein): involved in, IMP PMID:23921440
- CG9132 (uncharacterized protein): involved in, IEA; ISS PMID:14555962
- Chc (Clathrin heavy chain): involved in, IMP PMID:20226669
- cm (carmine): involved in, IMP PMID:19000840
- comm (commissureless): involved in, TAS PMID:11697879
- Culd (CUB and LDLa domain): involved in, IMP PMID:26598556
- dor (deep orange): involved in, IMP PMID:19000840
- dx (deltex): involved in, IMP PMID:19000840
- EndoA (Endophilin A): involved in, IMP PMID:27720484; IBA
- g (garnet): involved in, IMP PMID:19000840
- Hip1 (Huntingtin interacting protein 1): involved in, IEA; IBA
- hook (hook): involved in, TAS PMID:10751143; IEP PMID:8682859; IMP PMID:8682859; IEP PMID:9927460
- Hrs (Hepatocyte growth factor regulated tyrosine kinase substrate): involved in, IMP PMID:16530179
- kst (karst): involved in, IMP PMID:16537648
- ktub (king tubby): involved in, IMP PMID:23228091
- lqf (liquid facets): involved in, IMP PMID:12747835; IMP (has input Ser) PMID:15930117
- lt (light): involved in, IMP PMID:19000840
- Mer (Merlin): involved in, IEP PMID:8666669
- mib1 (mind bomb 1): involved in, IMP PMID:15760269; IMP (has input Ser) PMID:15760269; IMP (has input Ser) PMID:15930117; IBA
- Ocrl (Oculocerebrorenal syndrome of Lowe): involved in, IMP PMID:21658948
- Past1 (Putative Achaete Scute Target 1): involved in, IMP PMID:19174465; IBA
- Pcyt1 (Phosphocholine cytidylyltransferase 1): involved in, IMP PMID:14536058
- Pi3K59F (Phosphatidylinositol 3-kinase 59F): involved in, IMP PMID:18474623; IBA
- Ppt1 (Palmitoyl-protein thioesterase 1): involved in, IDA PMID:20206262; IBA
- Rab11 (Rab11): involved in, IMP PMID:11807042; IDA PMID:16137758
- Rab5 (Rab5): involved in, IMP PMID:16014514; IMP PMID:19000840; IMP PMID:19050045; IBA
- Rab7 (Rab7): involved in, IMP PMID:16530179
- rb (ruby): involved in, IMP PMID:19000840; IBA
- Rbpn-5 (Rabaptin-5): involved in, IEA; IBA
- Rbsn-5 (Rabenosyn-5): involved in, IMP PMID:18685079
- Rho1 (Rho1): involved in, IMP PMID:15649467
- rush (rush hour): involved in, IGI with car PMID:22160599; IGI with Rab5 PMID:22160599; IGI with VhaSFD PMID:22160599; IGI with Hrs PMID:22160599
- shi (shibire): involved in, IMP PMID:16226242; IMP PMID:18355807; IMP PMID:20226669; IDA PMID:21613475; 1 more
- spin (spinster): involved in, IMP PMID:15998804
- Sr-CI (Scavenger receptor class C, type I): involved in, IDA PMID:7732030
- stnB (stoned B): involved in, IEA
- Tsp42Ej (Tetraspanin 42Ej): involved in, IMP PMID:18034157
- Vps35 (Vacuolar protein sorting 35): involved in, IMP PMID:18057029
- Vps45 (Vacuolar protein sorting 45): involved in, IMP PMID:18685079
- Vps8 (Vacuolar protein sorting 8): involved in, IMP PMID:27253064
- wus (wurst): involved in, IMP PMID:17558392

Genes annotated directly: involved in, IBA (17):
- jar (jaguar)
- dachs (dachs)
- Myo10A (Myosin 10A)
- CG31729 (uncharacterized protein)
- Myo31DF (Myosin 31DF)
- EndoB (Endophilin B)
- Eps-15 (Epidermal growth factor receptor pathway substrate clone 15)
- Cdc42 (Cell division cycle 42)
- Myo81F (Myosin 81F)
- didum (dilute class unconventional myosin)
- Myo61F (Myosin 61F)
- SH3PX1 (SH3 and PX domain containing 1)
- CG2258 (uncharacterized protein)
- RhoU (RhoU)
- Myo95E (Myosin 95E)
- Reps (RALBP1 associated Eps domain containing)
- ck (crinkled)

Shown not to apply (1):
- Atg1 (Autophagy-related 1): involved in, IMP PMID:23406899

Further genes annotated to more specific terms (105):
Amnionless AP-1-2beta Arf4 Arf6 Arl1 Arl2 Arr2 Atg16 Atg5 Atg8a aux BicD bsk CASK ced-6 CG15861 CG18635 CG32579 CG32683 CG8176 Clc Cln3 Crk crq csw
Cubn Cubn2 Dab Dap160 DCTN2-p50 drpr Dscam1 eater EcR egr emp fwe gb Gs1 hemo hep Itgbn JMJD6 krz lap Lis-1 LpR1 LpR2 Lrrk Mcr
Mekk1 mgl mv Nedd4 neur NimA NimB1 NimB2 NimB4 NimB5 NimC1 NimC2 NimC3 NimC4 Nlg1 Nlg2 Nlg3 Nlg4 Nrx-1 polyph prtp psidin Pxn Rab14 Rab35
Rac1 Rac2 Rala Rlip Rme-8 Rubicon rudhira SCAR scb Shark Snx6 Src42A stj stmA stnA Su(dx) Synj Syt1 TM9SF4 TSG101 tweek twf Uba2 Uvrag Vamp7
Vav Vps16B Vps25 WASp Zir
